TCMDC-124059
Homo sapiens, DGIdb

Targets (7):
- CYP1A2 (cytochrome P450 family 1 subfamily A member 2): DTC
- CYP2B6 (cytochrome P450 family 2 subfamily B member 6): DTC
- CYP2C19 (cytochrome P450 family 2 subfamily C member 19): DTC
- CYP2C8 (cytochrome P450 family 2 subfamily C member 8): DTC
- CYP2C9 (cytochrome P450 family 2 subfamily C member 9): DTC
- CYP2D6 (cytochrome P450 family 2 subfamily D member 6 (gene/pseudogene)): DTC
- CYP3A4 (cytochrome P450 family 3 subfamily A member 4): DTC
